# response to caloric restriction

Organism: Sus scrofa
Source: Gene Ontology annotations
Aspect: biological process
Evidence codes: IEA electronic annotation

A change in state or activity of a cell or an organism (in terms of movement, secretion, enzyme production, gene expression, etc.) as a result of a caloric restriction, insufficient food energy intake.

Genes annotated directly (1):
- APOE (apolipoprotein E): involved in, IEA

Further genes annotated to more specific terms (1):
SIRT2

Identifier: GO:0061771
Parent terms: is a response to stress; is a response to nutrient levels
Child terms with annotated genes: cellular response to caloric restriction (1)
